lipid A metabolic process
Escherichia coli K-12, Gene Ontology annotations

The chemical reactions and pathways involving lipid A, the glycolipid group of bacterial lipopolysaccharides, consisting of four to six fatty acyl chains linked to two glucosamine residues. Further modifications of the backbone are common.

Identifier: GO:0046493
Synonyms: lipid A metabolism
Parent terms: is a phospholipid metabolic process; is a glycolipid metabolic process; is a lipooligosaccharide metabolic process
Child terms with annotated genes: lipid A biosynthetic process (21)
Aspect: biological process
Evidence codes: IEA electronic annotation; IMP mutant phenotype

Genes annotated directly (5):
- arnF (undecaprenyl-phosphate-alpha-L-Ara4N flippase - ArnF subunit): involved in, IMP PMID:17928292
- arnA (fused UDP-4-amino-4-deoxy-L-arabinose formyltransferase/UDP-glucuronate dehydrogenase): involved in, IEA
- arnE (undecaprenyl-phosphate-alpha-L-Ara4N flippase - ArnE subunit): involved in, IMP PMID:17928292
- arnB (UDP-4-amino-4-deoxy-L-arabinose aminotransferase): involved in, IEA
- arnD (putative 4-deoxy-4-formamido-L-arabinose-phosphoundecaprenol deformylase ArnD): involved in, IMP PMID:17928292

Further genes annotated to more specific terms (18):
- acpP (acyl carrier protein)
- arnC (undecaprenyl-phosphate 4-deoxy-4-formamido-L-arabinose transferase)
- arnT (lipid IVA 4-amino-4-deoxy-L-arabinosyltransferase)
- eptB (phosphoethanolamine transferase EptB)
- fabZ (3-hydroxy-acyl-)
- glmU (fused N-acetylglucosamine-1-phosphate uridyltransferase and glucosamine-1-phosphate acetyltransferase)
- lpxA (acyl-)
- lpxB (lipid A disaccharide synthase)
- lpxC (UDP-3-O-acyl-N-acetylglucosamine deacetylase)
- lpxD (UDP-3-O-(3-hydroxymyristoyl)glucosamine N-acyltransferase)
- lpxH (UDP-2,3-diacylglucosamine diphosphatase)
- lpxK (tetraacyldisaccharide 4'-kinase)
- lpxL (lauroyl acyltransferase)
- lpxP (palmitoleoyl acyltransferase)
- lpxT (lipid A-core phosphotransferase)
- pagP (Lipid A palmitoyltransferase)
- waaA (KDO transferase)
- yaeI (phosphodiesterase YaeI)
